# ZFAS2

Organism: Homo sapiens
Source: LncTarD

Positively regulated targets (1):
- MIB1 (MIB E3 ubiquitin protein ligase 1): Parkinson's disease, ceRNA(miR-[0-9]90-3p), cell pyroptosis(+);inflammatory response(+); PMID 34775541
